Structure: body wall musculature (part 2 of 2)
Species: Caenorhabditis elegans
Database: WormBase anatomy annotations
Description: Longitudinal bands of muscle cells surrounding animal body, with one band running in each quadrant of the body, regulated contraction and relaxation of these muscles cause locomotion.
Identifier: WBbt:0005813
Parent terms: is a muscular system
Child terms with annotated genes: striated muscle (1887); ventral left quadrant body wall muscle (449); head muscle (405)
Further genes annotated only to more specific terms: 1474

Genes expressed here, continued:
- selt-1.1: WBPaper00051003
- sem-4: WBPaper00051369
- sem-5: WBPaper00027119
- ser-2: partial, WBPaper00006180
- ser-5: WBPaper00028762; WBPaper00032881; WBPaper00046333
- set-18: WBPaper00031003; WBPaper00038444 | enriched, WBPaper00065841
- seu-1: WBPaper00030970
- sft-1: WBPaper00044767
- sft-4: WBPaper00006525; WBPaper00025129; WBPaper00054186 | enriched, WBPaper00029359
- sgca-1 (CADG domain-containing protein;Dystroglycan-type cadherin-like domain-containing protein): WBPaper00031003 | enriched, WBPaper00040985; WBPaper00065841
- sgcb-1: WBPaper00027104; WBPaper00031003 | enriched, WBPaper00065841
- shc-1: WBPaper00006525; WBPaper00032209 | enriched, WBPaper00029359
- shk-1: WBPaper00028359; WBPaper00038444 | enriched, WBPaper00040985
- shl-1: WBPaper00028359
- sid-3: WBPaper00041467
- sip-1: WBPaper00056737
- sir-2.2: WBPaper00006525; WBPaper00042106 | enriched, WBPaper00029359
- sir-2.3: WBPaper00042106
- slc-5A12: WBPaper00006525 | enriched, WBPaper00040985; WBPaper00065841
- sli-1: WBPaper00041856
- slo-1: WBPaper00005015; WBPaper00027149; WBPaper00036762; 1 more
- slo-2: WBPaper00006525; WBPaper00004344 | enriched, WBPaper00029359
- slt-1: WBPaper00004900 | partial, WBPaper00031543
- smi-1: WBPaper00028478
- smn-1: WBPaper00003775
- smp-1 (Sema domain-containing protein;Semaphorin-1A): WBPaper00005258 | enriched, WBPaper00040985
- smp-2: partial, WBPaper00005258
- sms-1: WBPaper00050246 | enriched, WBPaper00040985
- snf-11: WBPaper00006525; WBPaper00027352; WBPaper00050266 | enriched, WBPaper00065841
- snf-6: WBPaper00024304
- snt-3: WBPaper00061027
- snx-1: WBPaper00035888
- somi-1: WBPaper00040280
- sorb-1: WBPaper00053155 | enriched, WBPaper00065841
- spc-1: WBPaper00005321
- spg-20: WBPaper00053550
- sphk-1: WBPaper00041106; WBPaper00041824
- spon-1: WBPaper00006525; WBPaper00032007 | enriched, WBPaper00065841 | partial, WBPaper00049621
- sqr-1: partial, WBPaper00002318
- sra-13 (Serpentine receptor class alpha-13): WBPaper00005965
- sra-2: WBPaper00053510
- srbc-58: WBPaper00006525; WBPaper00053510
- src-1: WBPaper00005681
- srd-15: WBPaper00053510 | enriched, WBPaper00029359
- sre-22: WBPaper00053510
- srh-100: uncertain, WBPaper00053510
- srh-2: WBPaper00002197; WBPaper00002634 | enriched, WBPaper00065841
- srp-1: WBPaper00006525; WBPaper00036040; WBPaper00038444 | enriched, WBPaper00040985; WBPaper00065841
- srp-2: WBPaper00041851
- srp-3: WBPaper00027205
- srt-20: WBPaper00006525; WBPaper00053510
- sta-1: WBPaper00006525; WBPaper00027021; WBPaper00028315 | enriched, WBPaper00029359
- sti-1: WBPaper00006525; WBPaper00033208; WBPaper00034672 | enriched, WBPaper00029359
- stl-1: WBPaper00044657 | enriched, WBPaper00040985
- stn-1: WBPaper00006525; WBPaper00006127 | enriched, WBPaper00029359
- stn-2: WBPaper00032183 | enriched, WBPaper00065841
- sulp-1: WBPaper00025075
- sulp-7 (SLC26A/SulP transporter domain-containing protein;STAS domain-containing protein): WBPaper00025075
- sup-1: WBPaper00041593
- sup-10 (Putative potassium channel regulatory protein sup-10): WBPaper00006135; WBPaper00044940
- sup-12: WBPaper00006525; WBPaper00024604 | enriched, WBPaper00029359; WBPaper00040985
- sup-18 (Iodotyrosine dehalogenase 1 homolog): WBPaper00044940 | enriched, WBPaper00040985; WBPaper00065841
- sup-9: WBPaper00006135 | enriched, WBPaper00065841
- sur-5: WBPaper00003142
- swm-1: WBPaper00055797 | partial, WBPaper00055797
- swt-3: WBPaper00006525; WBPaper00036040
- syg-2: WBPaper00006489; WBPaper00033047 | enriched, WBPaper00065841
- T03G6.3: WBPaper00006525; WBPaper00036040; WBPaper00038444 | enriched, WBPaper00040985
- T04A6.1: WBPaper00006525; WBPaper00031003 | enriched, WBPaper00029359; WBPaper00065841
- T04B2.3: enriched, WBPaper00029359; WBPaper00040985; WBPaper00065841
- T12D8.9: WBPaper00031003 | enriched, WBPaper00040985; WBPaper00065841
- T22C1.6: WBPaper00006525; WBPaper00038444 | enriched, WBPaper00029359; WBPaper00065841
- tag-18: WBPaper00006525 | enriched, WBPaper00040985; WBPaper00065841
- tag-243: WBPaper00006525 | enriched, WBPaper00029359; WBPaper00040985; WBPaper00065841
- tag-30: WBPaper00003002
- tax-6: WBPaper00005483; WBPaper00024454 | enriched, WBPaper00029359; WBPaper00040985
- tba-1: WBPaper00050344
- tba-2: WBPaper00050344
- tbb-1 (Tubulin beta chain): WBPaper00050344
- tbc-7: WBPaper00058945 | enriched, WBPaper00040985
- tbx-2: WBPaper00027631; WBPaper00028546
- tbx-9: uncertain, WBPaper00006477
- tdp-1: WBPaper00040603
- ten-1: partial, WBPaper00025239
- tlp-1: WBPaper00029055 | enriched, WBPaper00040985
- tmc-1 (Transmembrane channel-like protein 1): WBPaper00053659; WBPaper00046467
- tmc-2: WBPaper00053569 | enriched, WBPaper00065841
- tmie-1: WBPaper00006525; WBPaper00036040; WBPaper00038444
- tni-1: WBPaper00025009; WBPaper00041801 | enriched, WBPaper00065841
- tni-3: WBPaper00025009; WBPaper00038444; WBPaper00041801 | enriched, WBPaper00065841 | partial, WBPaper00006358
- tns-1: WBPaper00006525; WBPaper00038444 | enriched, WBPaper00029359
- tnt-2: WBPaper00006525 | enriched, WBPaper00040985; WBPaper00065841
- tpk-1: WBPaper00024553
- tps-1: WBPaper00006525; WBPaper00061131 | enriched, WBPaper00040985
- tps-2: WBPaper00006525; WBPaper00061131 | enriched, WBPaper00065841
- tram-1: WBPaper00005269
- tre-3: WBPaper00006525 | enriched, WBPaper00029359; WBPaper00065841
- trpa-1: WBPaper00029313
- trx-2 (Thioredoxin;putative thioredoxin-2): WBPaper00040582
- tsp-15: WBPaper00024872
- tsp-17: WBPaper00046082 | enriched, WBPaper00065841
- tsp-8: WBPaper00006525 | enriched, WBPaper00029359; WBPaper00065841
- twf-2: WBPaper00006525; WBPaper00036040
- twk-18: WBPaper00004376; WBPaper00004644 | enriched, WBPaper00040985; WBPaper00065841
- twk-28: WBPaper00004644 | enriched, WBPaper00040985; WBPaper00065841
- twk-8: WBPaper00004644 | enriched, WBPaper00040985; WBPaper00065841
- tyms-1: WBPaper00040804
- ubc-25: WBPaper00005882 | enriched, WBPaper00029359
- ubc-9: WBPaper00045390
- ubq-1: WBPaper00001535
- ubq-2: partial, WBPaper00002284
- ubr-1: WBPaper00054184
- ucp-4: WBPaper00050158 | uncertain, WBPaper00025191
- ufd-2: WBPaper00024334
- uig-1: WBPaper00006525; WBPaper00026657 | enriched, WBPaper00029359; WBPaper00040985
- ulp-4: WBPaper00045692
- unc-1: WBPaper00030879
- unc-103: WBPaper00024345
- unc-112: WBPaper00004212 | enriched, WBPaper00065841
- unc-119: WBPaper00025188 | enriched, WBPaper00029359
- unc-120: WBPaper00006525; WBPaper00028867; WBPaper00053557 | enriched, WBPaper00040985; WBPaper00046338; WBPaper00065841
- unc-122: WBPaper00006427
- unc-129: enriched, WBPaper00065841 | partial, WBPaper00003139; WBPaper00031543; WBPaper00053366
- unc-15 (Paramyosin): enriched, WBPaper00040985; WBPaper00065841 | partial, WBPaper00001014
- unc-16: WBPaper00005014
- unc-2 (Voltage-dependent calcium channel type A subunit alpha-1): WBPaper00045536
- unc-22: WBPaper00051125 | enriched, WBPaper00065841
- unc-23: WBPaper00045536; WBPaper00048629
- unc-27: WBPaper00006358; WBPaper00025009; WBPaper00027335; 1 more | enriched, WBPaper00040985; WBPaper00065841
- unc-29: WBPaper00002860; WBPaper00038246 | enriched, WBPaper00040985; WBPaper00065841
- unc-36 (Voltage-dependent calcium channel unc-36): WBPaper00006525; WBPaper00027747; WBPaper00045731
- unc-38: WBPaper00029114; WBPaper00038246 | enriched, WBPaper00040985
- unc-39: WBPaper00024327
- unc-45 (UNC-45/Cro1/She4 central domain-containing protein): WBPaper00003423; WBPaper00003891
- unc-49: WBPaper00003576 | enriched, WBPaper00040985; WBPaper00065841
- unc-51 (Serine/threonine-protein kinase unc-51): WBPaper00002050
- unc-52 (Basement membrane proteoglycan;Basement membrane-specific heparan sulfate proteoglycan core protein;Ig-like domain-containing protein): WBPaper00003715 | enriched, WBPaper00029359
- unc-53 (Adapter protein unc-53;Calponin-homology (CH) domain-containing protein): WBPaper00005353 | enriched, WBPaper00029359 | partial, WBPaper00005353
- unc-54 (Myosin-4): WBPaper00006525; WBPaper00000647; WBPaper00001245; 4 more | enriched, WBPaper00029359; WBPaper00040985; WBPaper00065841 | partial, WBPaper00005281
- unc-60: WBPaper00003529; WBPaper00005824 | enriched, WBPaper00040985; WBPaper00065841
- unc-62: WBPaper00042262 | partial, WBPaper00029055; WBPaper00035102 | uncertain, WBPaper00042262
- unc-63 (Acetylcholine receptor subunit alpha-type unc-63): WBPaper00006525; WBPaper00024530; WBPaper00027611; 1 more
- unc-68: WBPaper00002749; WBPaper00003239; WBPaper00005595 | enriched, WBPaper00040985; WBPaper00065841
- unc-7: WBPaper00033138
- unc-73: WBPaper00006525; WBPaper00026785
- unc-78: WBPaper00006525; WBPaper00006108; WBPaper00027147; 1 more | enriched, WBPaper00029359
- unc-82: WBPaper00035423 | enriched, WBPaper00040985; WBPaper00065841
- unc-87: WBPaper00002036; WBPaper00046489; WBPaper00066069 | enriched, WBPaper00040985; WBPaper00065841
- unc-89: WBPaper00006525; WBPaper00024436 | enriched, WBPaper00029359; WBPaper00065841
- unc-9: WBPaper00030879; WBPaper00044311 | enriched, WBPaper00040985 | partial, WBPaper00027055
- unc-93 (Putative potassium channel regulatory protein unc-93): WBPaper00006135
- unc-94 (Tropomodulin): WBPaper00006525; WBPaper00032351 | enriched, WBPaper00029359
- unc-95: WBPaper00024208 | enriched, WBPaper00065841
- unc-96 (CRE-UNC-96 protein): WBPaper00027703 | enriched, WBPaper00065841
- unc-97: WBPaper00006525; WBPaper00003361 | enriched, WBPaper00065841
- unc-98: WBPaper00041419; WBPaper00005938; WBPaper00029055 | enriched, WBPaper00029359; WBPaper00040985; WBPaper00065841
- upb-1: WBPaper00037116
- usp-46: WBPaper00038120
- vab-10: WBPaper00005913; WBPaper00040080 | enriched, WBPaper00065841
- vab-8: WBPaper00003058
- vav-1: WBPaper00026850
- vig-1: WBPaper00006525; WBPaper00032200 | enriched, WBPaper00029359
- vpr-1: WBPaper00040690
- vps-18: WBPaper00032272
- vps-22: WBPaper00049318
- vps-25: WBPaper00049318
- vps-33.1: WBPaper00050040
- vps-35: WBPaper00027192
- vps-36: WBPaper00006525; WBPaper00049318 | enriched, WBPaper00029359; WBPaper00040985
- vps-51: WBPaper00038455
- vps-52: WBPaper00006525; WBPaper00038455 | enriched, WBPaper00029359
- vps-53: WBPaper00038455
- vps-54: WBPaper00038455
- W05F2.4: WBPaper00005281 | enriched, WBPaper00065841
- W06H8.6: WBPaper00029109
- wdr-46: WBPaper00040627
- wnk-1 (Serine/threonine-protein kinase WNK): WBPaper00030813 | enriched, WBPaper00040985
- wts-1: WBPaper00006525; WBPaper00034726
- wwp-1: WBPaper00006525; WBPaper00026667
- xbx-6 (Protein lifeguard 1-like): WBPaper00006525; WBPaper00025129
- xpf-1: WBPaper00060873
- Y40B10A.9 (Lipase_GDSL domain-containing protein;Phospholipase B1, membrane-associated): WBPaper00005281 | enriched, WBPaper00040985
- Y44A6D.3: WBPaper00024630 | enriched, WBPaper00040985; WBPaper00065841
- Y55F3BR.6: WBPaper00060685 | enriched, WBPaper00065841
- Y82E9BR.3: WBPaper00055359 | enriched, WBPaper00029359
- Y97E10AR.2: WBPaper00031003 | enriched, WBPaper00040985; WBPaper00065841
- yop-1: WBPaper00006525; WBPaper00038444 | enriched, WBPaper00029359
- zag-1: WBPaper00006104 | enriched, WBPaper00029359; WBPaper00046338
- ZC506.1: WBPaper00006525; WBPaper00062528 | enriched, WBPaper00029359
- zfh-2 (Zinc Finger and Homeobox;Zinc finger homeobox protein 4;Zinc finger protein): WBPaper00029055 | enriched, WBPaper00046338
- zig-1: WBPaper00005064
- zig-12: WBPaper00036040 | enriched, WBPaper00065841
- zig-3: WBPaper00005064
- zig-6: WBPaper00005064 | uncertain, WBPaper00031003
- zig-7: WBPaper00006525; WBPaper00005064; WBPaper00031003 | enriched, WBPaper00029359; WBPaper00065841
- zmp-2: WBPaper00036427
- zmp-4 (Hemopexin;Peptidase metallopeptidase domain-containing protein): WBPaper00056095
- zyx-1: WBPaper00006525; WBPaper00042056; WBPaper00066009 | enriched, WBPaper00040985

Genes expressed here: WBPaper00006525 | enriched, WBPaper00029359 (169):
acl-8, acs-13, act-3, adk-1, adss-1, alh-6, ampd-1, atp-1, atp-2, B0272.3, bet-1, bpnt-1, btbd-10, C03A3.2, C05D11.5, C08B6.8, C10G8.8, C32F10.8, C50D2.7, cfim-1, che-11, copa-1, copb-1, cpb-3, csn-5,
cts-1, cul-3, dct-6, ddx-17, dgk-4, dis-3, dlat-1, dnj-11, dnj-7, dyn-1, eif-3.B, eif-3.E, eif-3.H, eif-3.L, enol-1, epc-1, erd-2.1, F10E7.5, F16A11.1, F19B6.1, F20D6.11, F35A5.8, F38A1.8, F46H5.4, fat-2,
frl-1, frm-4, fubl-1, gfat-1, gid-1, glna-2, got-1.2, hel-1, hmg-1.2, hmg-11, hphd-1, hpo-11, hrg-13, idha-1, idhb-1, ipla-1, isp-1, kdin-1, kel-3, kin-19, larp-1, let-92, lias-1, lin-1, lmbr-1,
lrp-2, M106.3, maea-1, metl-1, mgrn-1, miz-1, mrp-7, mtm-5, mtss-1, mvk-1, nath-10, nol-6, nrd-1, ntl-2.1, par-1, pcca-1, pde-2, pdhb-1, pgm-1, pld-1, ppk-2, pptr-1, pptr-2, pqbp-1.1, prel-1,
pssy-1, qua-1, R11F4.1, rbm-28, rnf-145, rpl-10L, rpl-17, rpl-19, rpl-23, rpl-24, rpl-31, rpl-32, rpn-5, rpn-8, rps-23, rps-29, rpsa-1, rpt-2, rpt-3, rskn-2, sahd-1, sams-3, scav-3, sdhd-1, sec-5,
serp-1.1, sftb-2, siah-1, snb-1, snr-5, soc-2, spk-1, srpa-68, ssb-1, stdh-1, syf-3, T09B4.8, T23B12.6, tbb-2, tbc-11, tceb-3, tdo-2, tiar-1, tmed-10, tpa-1, trmt-10C.2, tsg-101, tsn-1, ttyh-1, twk-6,
ubc-3, unc-57, vdac-1, vha-13, vha-15, vps-13A, vps-45, W01A11.1, W08F4.3, xnp-1, Y37E11B.5, Y53C12B.1, Y54G2A.18, Y59C2A.2, Y69A2AR.18, Y71F9AL.9, Y73E7A.3, ZK512.2, ztf-7

Genes expressed here: WBPaper00006525 (244):
mccc-1 unc-70 peli-1 rab-1 unc-44 R166.2 dcap-1 F33H2.3 yju-2 myrf-1 rpl-11.2 atgl-1 parg-1 npp-19 unc-83 ogdh-1 plp-1 pelo-1 paa-1 cpt-1 C37C3.2 F53B1.2 ncl-1 ttc-7 grl-24
lin-40 adah-1 pas-4 hinf-1 viln-1 Y48C3A.1 acl-2 C09E9.1 R74.7 rpl-28 ceh-93 slc-25A42 atg-3 dnj-9 K12H4.5 ech-1.2 hsb-1 agxt-1 syx-5 dapk-1 lonp-1 unc-37 T04B8.5 nte-1 ldp-1
snr-1 algn-5 nmt-1 hlh-30 lin-10 ogdh-2 sel-9 tomm-40 tmem-120 pxd-1 tatn-1 clec-159 ubc-20 cdc-73 F56C9.10 nonu-1 sym-4 mig-10 nhx-8 ham-3 F07A11.4 arr-1 pars-2 gpa-7 rfl-1
ldh-1 cct-1 acl-5 moc-1 emr-1 rpl-7A scd-2 Y102A11A.2 pgp-4 F39H11.1 K07B1.4 E02D9.1 pdi-6 gyg-1 atp-3 gsp-1 rap-1 fdx-2 gpx-6 abce-1 rpl-9 mcm-7 C56G2.4 rps-21 rpl-34
F53C11.5 nhr-17 lin-28 cdgs-1 eif-6 stau-1 cpsf-2 sec-22 mbf-1 rpn-3 cox-6A rps-4 har-1 hpo-29 srg-7 toe-4 C11D2.4 wdr-23 rps-17 vps-32.1 hum-1 let-653 F01G4.6 ife-4 rsp-1
dnj-12 his-64 C17H12.11 dhhc-4 gpdh-2 nduf-9 pals-26 R12E2.13 F11A10.5 C05C10.3 nuo-3 cyp-29A2 vps-37 Y41C4A.9 T24H10.1 pyk-1 D2007.2 pnk-4 hadb-1 ntfc-1 rnr-1 imph-1 slc-36.1 elo-1 T28C6.7
T26E3.4 bre-1 klu-1 sre-29 eif-2gamma C18F10.7 ucr-2.2 glrx-10 sknr-1 sna-3 cfim-2 spot-1 unc-6 cox-17 pap-1 pad-1 ttc-4 dcp-66 ZK829.7 dhc-1 apm-3 W04B5.5 nmad-1 cids-1 ttc-37
ctsa-1.1 tars-1 idh-1 akir-1 C16C10.4 ptp-3 Y75B8A.7 ppk-3 wdr-5.2 ubxn-2 mecr-1 rol-3 atg-2 srxa-2 gcst-1 ipla-6 nifk-1 dhs-19 ZC373.5 erfa-3 lat-1 cnt-2 nhl-2 mrpl-38 F23F1.5
sgt-1 cra-1 krr-1 F56C11.3 git-1 elo-3 mars-1 rbm-26 rsp-3 T01G1.2 swsn-4 kap-1 acl-14 tag-196 rps-27 D2045.9 him-17 F47B7.2 sucg-1 dao-5 rplp-0 chin-1 tli-1 str-111 rpt-5
cyn-5 sdhb-1 ostd-1 rpn-7 smo-1 ept-1 tap-1 sul-3 eif-2Bepsilon Y41D4A.4 copd-1 scd-1 rtcb-1 eif-1.A T26C12.1 uaf-2 Y54F10AL.1 F08G12.1 ccdc-47

Genes expressed here: WBPaper00006525 | enriched, WBPaper00040985 (9):
acl-4, arl-8, cal-4, F43B10.1, F47D12.6, ntl-3, orai-1, repo-1, T28D6.4

Genes expressed here: WBPaper00006525 | enriched, WBPaper00065841 (7):
F40F9.10, far-6, K08E7.8, oct-1, pcp-5, spp-10, ttn-1

Genes expressed here: WBPaper00006525; WBPaper00038444 (11):
- cbpl-1 (Cortactin-binding protein-2 N-terminal domain-containing protein)
- emre-1 (Essential MCU regulator, mitochondrial)
- gta-1 (putative 4-aminobutyrate aminotransferase, mitochondrial)
- mdh-2 (Malate dehydrogenase, mitochondrial)
- mstr-1 (AN1-type domain-containing protein)
- nono-1 (NOPS domain-containing protein;RRM domain-containing protein)
- R04F11.5 (Mitochondrial import inner membrane translocase subunit Tim29)
- T10B11.6 (Transmembrane protein 53)
- vps-2 (Charged multivesicular body protein 2a)
- W09C5.1 (Ribosome biogenesis protein NSA2 homolog)
- Y40B1B.7 (Coiled-coil domain-containing protein 86)

Genes expressed here: WBPaper00001497 (4):
- hsp-16.1 (Heat shock protein Hsp-16.1/Hsp-16.11)
- hsp-16.2 (Heat shock protein hsp-16.2;SHSP domain-containing protein)
- hsp-16.41 (Heat shock protein Hsp-16.41)
- hsp-16.48 (Heat shock protein Hsp-16.48/Hsp-16.49)

Genes expressed here: WBPaper00005281 (15):
- adt-1 (A disintegrin and metalloproteinase with thrombospondin motifs adt-1;Peptidase M12B domain-containing protein)
- C46F11.5 (RING-type domain-containing protein)
- esyt-2 (C2 domain-containing protein)
- F01F1.2 (COX assembly mitochondrial protein)
- fbxl-4 (F-box domain-containing protein)
- hrpc-1 (RRM domain-containing protein)
- iars-1 (Isoleucine--tRNA ligase, cytoplasmic)
- kin-31 (pseudo)
- mdt-29 (Mediator of RNA polymerase II transcription subunit 29)
- nud-2 (Protein nud-2)
- R12E2.7 (uncharacterized protein)
- rars-2 (putative arginine--tRNA ligase, mitochondrial)
- set-17 (Histone-lysine N-methyltransferase set-17)
- T01H3.3 (MFS domain-containing protein)
- Y77E11A.12 (GRAM domain-containing protein)

Genes expressed here: WBPaper00026667 (4):
apa-2, F23H11.4, figo-1, pacs-1

Genes expressed here: WBPaper00029055 (17):
lim-7, let-607, ztf-17, tsct-1, zfp-2, dmd-10, rcat-1, ceh-18, ceh-38, dmd-7, mls-2, hmbx-1, C24B5.4, hmg-20, npax-4, ceh-41, ceh-79

Genes expressed here: WBPaper00030839 (4):
C01G6.4, lgc-46, nlp-15, nlp-21

Genes expressed here: WBPaper00031003 (7):
D2007.1, F21H7.3, fbxa-64, R04B5.5, sri-19, tag-348, ZK792.7

Genes expressed here: WBPaper00031003 | enriched, WBPaper00065841 (4):
- pho-14 (Histidine acid phosphatase)
- C18B2.3 (uncharacterized protein)
- F09B9.4 (uncharacterized protein)
- tag-278 (Putative protein tag-278)

Genes expressed here: WBPaper00036040 (4):
C36C5.14 cox-6C F53E10.6 K11H12.7

Genes expressed here: WBPaper00038444 (4):
- dnc-2 (putative dynactin subunit 2)
- glb-10 (Globin domain-containing protein)
- hgo-1 (Homogentisate 1,2-dioxygenase)
- rab-8 (Ras-related protein Rab-8A)

Genes expressed here: WBPaper00042262 (5):
dmd-6 crh-2 pqn-21 egl-44 atf-7

Genes expressed here: WBPaper00044287 (4):
smim-14, ooc-5, F09G2.2, C41D11.3

Genes expressed here: WBPaper00044311 (5):
inx-8 inx-19 inx-10 inx-11 inx-14

Genes expressed here: WBPaper00050037 (8):
- sup-21 (tRNA-Trp)
- sup-24 (tRNA-Trp)
- sup-28 (tRNA-Trp)
- sup-29 (tRNA-Trp)
- sup-33 (tRNA-Trp)
- sup-34
- sup-5 (tRNA-Trp)
- sup-7 (tRNA-Trp)

Genes expressed here: enriched, WBPaper00029359 (226):
sma-2, nex-2, cash-1, hpd-1, grd-14, gck-2, ceh-28, alr-1, tent-5, alh-1, pmp-5, idpp-12, Y43F4A.1, ptl-1, Y47G6A.7, ceh-33, F11F1.1, F38A5.2, lim-4, F35D11.3, mrpl-16, magu-2, prx-11, gst-10, vha-12,
C27D8.4, unc-33, T12A2.3, mrpl-40, haf-7, sma-6, K10B3.1, mksr-1, lip-1, ivns-1, ajm-1, Y42G9A.3, phy-2, atf-6, dyf-11, F09E5.3, ttm-5, F07B7.13, tyra-3, pha-4, mboa-1, C50D2.2, amt-3, ift-20, phdh-1,
C17H11.6, gpc-1, kars-1, tre-2, gdh-1, sfxn-1.5, rbm-39, lron-14, kin-18, egl-3, Y50D7A.8, pat-12, nhr-63, Y32H12A.8, agr-1, Y54G11A.7, gpx-5, rund-1, mthf-1, ceh-37, wht-1, nekl-3, nas-25, xbx-1, ragc-1,
ZK792.4, ptb-1, usp-39, vha-16, miro-1, rap-2, cyp-37A1, dkf-2, gpi-1, hum-5, blos-2, R07B7.10, srv-1, nhr-47, nhr-219, F52D10.2, Y73F4A.2, rpl-38, nhr-41, best-24, semo-1, dsh-1, acdh-11, mtl-1, tin-44,
zipt-17, his-4, vps-16, cubn-1, snt-4, cmk-1, swsn-7, F28F5.6, gpa-10, D1054.10, nnt-1, dac-1, nhr-226, sad-1, bbs-2, let-418, gss-1, pgp-12, rpl-18A, T03F6.3, magu-3, F20D6.5, unc-104, unc-41, dyla-1,
sre-6, nhr-71, pak-2, C38H2.2, F09G2.8, Y62E10A.13, sod-3, hsp-110, unc-26, K04F10.2, cln-3.1, clp-9, uggt-1, rpm-1, pabp-2, pdi-2, ptr-19, ccdc-149, cerk-1, grd-10, pgp-2, rhr-1, cdf-1, rgef-1, B0228.7,
col-129, rgs-5, ttr-8, bltp-2, gst-33, mec-4, ipp-5, ddr-2, R07G3.8, C32E8.9, dhs-23, haly-1, erp-44.1, anp-1, set-16, ida-1, C29H12.2, B0280.7, ndua-5, zipt-7.1, rps-5, unc-10, abt-4, R53.4, ima-3,
sec-61.G, nhr-183, vit-6, gspd-1, cdh-4, mtr-4, mrpl-20, crim-1, phac-1, unc-43, bec-1, ifc-2, C05G5.1, clic-1, mask-1, T22D1.3, bris-1, mrps-17, mkk-4, nck-1, cyn-7, enpl-1, ngp-1, pat-3, cpd-1,
ZC13.1, ifg-1, add-1, exp-2, srgp-1, T09F3.2, srlf-1, Y32H12A.1, nrfl-1, ceh-23, glit-1, unc-101, eat-17, W05H12.1, casy-1, gldi-7, myo-5, srh-11, spin-1, trhr-1, osm-1, nhr-58, grd-13, jhdm-1, sqst-1,
Y75B7AR.1

Genes expressed here: enriched, WBPaper00029359; WBPaper00040985 (5):
flwr-1, mdt-8, rgl-1, tbc-10, tig-2

Genes expressed here: enriched, WBPaper00040985; WBPaper00065841 (35):
EGAP4.1, F20D6.10, F21C10.7, test-1, D2092.4, sfxn-5, ZK1321.4, sul-1, K01A2.4, F42G10.1, B0379.1, ZC239.5, K11D12.7, W08A12.2, pzls-1, K06A9.2, Y53H1B.2, dur-1, F46G10.2, tep-1, mup-2, ttr-16, cpg-8, VC5.2, ZK105.1,
C51E3.9, C54F6.5, F46C5.6, hpo-28, C27B7.7, pqn-48, acy-3, R10H1.1, lem-3, F53A3.1

Genes expressed here: enriched, WBPaper00040985 (348):
mml-1, H20E11.1, lido-1, dpf-1, F26A3.4, H10E21.5, let-4, zipt-13, F45D3.4, gadr-6, C23H3.9, Y22D7AL.10, noca-2, efn-4, gtnt-26, hil-3, sphr-1, atf-4, lmd-2, nhr-227, egl-46, dnj-20, ptp-1, iglr-1, C06A1.12,
ras-1, dpy-2, C23H3.2, C53B4.3, arrd-17, cab-1, hpo-2, tln-1, C18G1.1, ran-4, F02D8.4, M60.4, rgs-2, Y105C5A.15, T05A8.2, T06F4.1, unc-130, K11D9.3, col-75, M117.1, C01B9.1, rig-1, B0041.8, C38C6.3, doxa-1,
vab-15, Y97E10C.1, C06G4.4, H10D18.5, flp-18, H11E01.3, exos-7, F07C3.3, spn-4, cyp-33A1, bca-1, sri-11, nta-1, ddx-15, tag-51, C02D5.2, T28A8.4, dpy-23, glr-6, K02G10.5, egal-1, ZC581.3, hrpa-2, F56A8.4, npr-26,
Y71H2AL.2, cls-1, gar-2, gnrr-6, tbc-12, fbxb-94, slcr-46.2, lips-10, puf-9, nhr-19, T04C9.1, ZC412.3, T01E8.1, lin-56, str-84, srlf-18, twk-13, daf-5, bre-5, F07H5.4, K09E9.1, tsen-2, ZK1290.11, T05A7.1, C08G9.1,
T14G11.1, C06B8.2, W03F11.5, eat-18, lin-42, lgg-2, gtnt-57, ser-4, nhr-20, F17C11.11, cblc-1, ZK355.2, R09D1.14, ZK470.2, F55A4.3, B0252.3, tor-2, F21D5.5, ceh-17, T14B1.1, moc-5, Y105C5A.1, H12D21.9, lron-11, tos-1,
Y48E1B.8, C16D2.1, lgc-55, ttm-1, T28B8.1, ptr-5, F46C3.2, ttr-26, C50D2.6, F55A4.4, C48B4.8, E02C12.12, btb-14, fbxb-98, C27A7.5, C03B1.2, ZK1290.5, bgal-1, fln-2, adt-2, frm-7, F42H10.3, T20B12.7, W02B8.1, lge-1,
met-1, C50F4.6, F25B5.3, snf-1, lec-2, F43C9.2, K01A2.9, nac-3, ugt-63, sec-8, F58H1.5, ZC247.1, F32D8.5, Y40C5A.4, arg-1, mef-2, R07E3.4, gap-2, gei-3, mec-8, F26A3.1, T04C10.11, lpr-3, irk-3, C05D2.11,
cal-2, tmem-184, M05D6.5, B0511.6, F54E4.3, Y37E11AL.1, nrx-1, R02F11.2, capa-1, rme-6, hpk-1, nhr-169, R06A10.4, M03E7.1, fbxa-218, C46C2.2, die-1, ZK354.8, ZK757.2, ZK688.5, F47B3.3, W02C12.2, W03G11.4, Y54G2A.11, F25B4.8,
C36H8.1, D1069.3, nhr-233, Y42H9AR.5, Y55F3AR.2, gly-20, F10C1.8, F26B1.5, des-2, gfrl-1, her-1, Y67D8C.9, rei-2, hot-8, ain-2, unc-77, ncr-1, pho-9, T10H9.1, K10G9.2, npr-16, egl-21, K04C1.3, F28H6.4, uda-1,
Y37E11B.6, K05F1.6, nssp-33, tbcd-1, his-41, Y65A5A.1, srb-15, ppm-2, hot-6, H31G24.2, osta-3, alg-3, slc-17.7, K02E7.12, dpf-7, M03F8.6, mec-2, nssp-78, mpk-2, anmt-2, Y54G2A.16, ras-2, irld-23, gon-2, npr-29,
inso-1, ent-2, pals-25, F31D4.8, tmem-24, bre-3, F13D12.10, cutl-15, F13B12.6, R01E6.5, ifb-2, glb-33, lido-8, pen-2, C18B12.4, ZK673.2, srd-41, M01A8.1, D2023.1, T22H2.4, H18N23.2, suro-1, mrp-6, nhr-152, npr-12,
mxl-3, ZC190.4, tsp-11, C13F10.1, cyn-6, T25B6.5, sre-50, osta-2, F57G12.1, lin-17, C24A3.2, F07H5.3, F52H2.5, lron-3, math-38, C01G10.18, C36C5.15, F10G7.9, str-149, pho-7, sra-37, hyls-1, Y57A10A.3, cdk-14, amx-3,
nstp-1, pqn-25, gst-23, C08G5.7, gpr-158, Y15E3A.5, srx-75, C33D3.5, Y39A1A.24, Y53F4B.27, ell-1, faah-4, ZC449.4, D1081.6, cfz-2, clc-3, phat-1, gmeb-1, R08E3.3, F37B12.3, set-20, gly-2, gei-8, wrt-3, inx-1,
clec-39, ZK177.3, pqe-1, rib-2, str-140, F07C6.4, ifbp-1, F13D12.8, nlp-67, abhd-3.1, mig-23, E01G4.3, efn-3, F54G2.1, F52A8.1, E01G6.2, rgs-3, perm-5, Y71F9AL.10, R166.3, srsx-26, kal-1, F28C1.3

Genes expressed here: enriched, WBPaper00046338 (18):
- atf-2 (Transcription factor atf-2)
- attf-5 (AT hook Transcription Factor family)
- B0250.4 (pseudo)
- blmp-1 (B lymphocyte-induced maturation protein 1 homolog)
- chd-3 (Chromodomain-helicase-DNA-binding protein 3 homolog)
- egl-18 (Putative transcription factor egl-18)
- ham-2 (Zinc finger protein ham-2)
- hlh-2 (Helix-loop-helix protein hlh-2)
- K12H6.12 (C2H2-type domain-containing protein)
- nhr-119 (Nuclear Hormone Receptor family)
- nhr-25 (Nuclear hormone receptor family member nhr-25)
- nhr-43 (Nuclear hormone receptor family member nhr-43)
- pros-1 (Homeobox protein prospero homolog 1)
- snpc-1.2 (SNAPc (Small Nuclear RNA Activating Complex) homolog)
- Y67H2A.10 (C2H2-type domain-containing protein)
- ztf-16 (Zinc finger protein ztf-16)
- ztf-25 (C2H2-type domain-containing protein)
- ztf-29 (C2H2-type domain-containing protein)

Genes expressed here: enriched, WBPaper00065841 (206):
aagr-2, acdh-6, acs-16, acs-17, alh-12, asp-4, B0205.14, B0273.1, B0310.1, B0403.6, C03H5.5, C08F1.11, C13C4.7, C14B4.2, C15A11.2, C17B7.4, C32E12.4, C33D9.8, C33G8.2, C35A5.6, C38C3.4, C48E7.6, C49C8.2, C50B6.9, C50F2.4,
ccg-1, cest-16, cest-27, chs-2, chts-1, clec-264, cor-1, cpl-1, cpz-1, cup-16, D1086.1, D1086.12, D1086.2, D1086.5, D2063.1, DC2.5, del-10, E01G4.5, E04F6.9, EGAP1.5, egl-1, ekl-1, eppl-1, exh-1, F01F1.3,
F08F3.10, F10G2.1, F14F9.5, F15D4.5, F16H6.7, F20A1.6, F22E12.1, F22E5.6, F23B2.7, F23D12.7, F25E2.2, F28H1.4, F34D10.4, F35A5.1, F35B3.7, F35F10.13, F35F10.6, F36F2.1, F37H8.5, F38A6.5, F40A3.6, F41B4.1, F41C3.7, F43G6.4, F44A2.5,
F46C8.3, F47B10.8, F48B9.3, F52G2.3, fbxb-72, gba-3, gei-13, gei-15, gldi-9, gsto-3, H37A05.4, hil-7, hlh-4, hzl-1, icl-1, idhg-2, ikb-1, K01A2.3, K02B7.3, K05F1.14, K07E8.6, K08C7.7, K08E4.3, K09F6.10, K10C9.9,
lam-1, lam-2, lec-5, linc-144, linc-16, linc-17, lipl-7, lpr-2, M01G12.9, M05D6.1, M05D6.10, M60.7, mec-5, mlck-1, mtcl-1, mxt-1, nas-28, nmy-3, npp-24, pef-1, perm-4, plag-15, plpp-1.2, ppat-1, pqn-22,
pqn-24, pqn-42, pqn-62, ptr-24, R03H10.6, R13H4.2, R151.1, rog-1, sdz-35, sel-15, set-30, set-5, sgn-1, snai-1, spp-15, sqrd-1, srj-14, strl-1, T01D1.8, T02D1.8, T05E7.4, T05G5.1, T06E6.10, T07D4.2, T10G3.1,
T12A7.6, T13C2.3, T16A9.3, T20D4.11, T20D4.15, T21B6.3, T23E7.2, T24B8.4, T28A11.16, T28A11.2, T28A11.25, tag-10, tag-273, tmd-2, tnt-3, ttr-17, ttr-24, ttr-25, ttr-35, ttr-36, ttr-41, ttr-47, ttr-48, ttr-5, ttr-50,
ttr-6, tts-2, twk-12, twk-31, twk-42, txt-14, unc-105, W02A2.4, W03G11.3, W04A8.4, W06A7.2, W09G12.7, Y102E9.5, Y106G6D.3, Y17D7C.4, Y37D8A.2, Y45F10B.13, Y47H10A.4, Y4C6B.7, Y53G8B.2, Y69E1A.5, Y71H2B.4, Y73F8A.26, Y82E9BR.6, ZC247.2,
ZC262.13, ZK1058.9, ZK177.9, ZK593.2, ZK809.8, ZK822.1

Genes expressed here: partial, WBPaper00029055 (9):
dmd-9, mrpl-18, ztf-18, egl-38, dhhc-14, pole-3, ceh-6, ceh-39, php-3
